Organism: Homo sapiens
Source: DisGeNET, all sources
Class: Disease or Syndrome

Score 0.1 to 0.3 (1):
ADA

Score below 0.1, mostly text-mined (35):
IFNG IL17D IL27 CRP CAPN1 CTSG CX3CR1 ACE FN1 CXCR3 IFNA1 IFNA13 IL1B IL17A LTA4H MAP6 CXCL9 MMP1 MT1JP SERPINE1 S100A8 CCL20 CCL22 CXCL11 TLR2
TLR4 TNF VEGFA CD274 RHOF NCAPG2 IL26 MYDGF RNF34 IL33

Disease: Tuberculous pleural effusion
UMLS: C2959467
